ANXA13 (Homo sapiens): relations recorded in MSigDB transcription factor motif sets

ANXA13 has its expression controlled by GATA1; HNF1A.